SOX6 (SRY-box transcription factor 6)
Homo sapiens, ChEA3 tissue library, breast

Content: genes co-expressed with the factor in samples of this tissue

Co-expressed genes (300):
SRGAP3, ZNF788P, SOX1, UQCRHP4, CLDN25, PEX12P1, LCN15, HNRNPFP1, AJAP1, PPP1R10P1, PRMT8, MROH2B, POM121L2, KRTAP9-4, RP11-178C3.7, CTD-2319I12.9, PNPT1, CTB-179I1.3, OTX2, RP11-814M22.2, GLDCP1, PHF7, RP11-305E17.4, KRTAP9-9, GLB1L2,
TBC1D21, PPP3R2, TMPPE, MTND4P10, KRTAP5-3, RP11-564H18.1, BP-2168N6.1, KRT125P, AC010975.2, VN1R70P, INGX, IGLVIV-53, MTND4P3, ZNF366, CDRT15P14, OR9I1, GAPDHS, CTD-2028E8.1, TAS2R16, IGHV3-76, IGKV2-38, SIGLEC26P, RPS3P2, RP1-232L24.5, AC079112.1,
PIGQP1, RP11-552J9.11, RP11-165D20.1, IGKV2-19, MAGEB6B, OR6C74, KCND3, RP11-10F11.4, RP11-18M17.1, RP4-614C10.5, RP11-769N21.2, COX6CP3, AC068287.1, IGKV3OR2-5, XCL2, CH507-216K13.1, SFTPA3P, COX6CP11, OR10R1P, KRTAP4-4, CT47B1, OR5T1, OR1B1, KRT8P50, OR5BB1P,
OR4F28P, RP4-666O22.3, GS1-542M4.3, NPBWR1, RP11-215C7.3, RP11-583F24.4, TAS2R9, RP1-192P9.1, OR4L1, RP1-154J13.2, RP11-407A16.1, BDH2P1, OR1Q1, AC016894.1, AC093106.4, OR52I2, APOBEC1, RP1-20N18.4, OR1L3, VN1R67P, NMNAT1P5, AC087762.1, MTND5P8, CTD-2194F4.2, RP5-967N21.2,
RP11-38O23.7, RP11-464I4.1, ART2BP, TAAR3P, RPS26P56, RP11-583F24.3, PPIAL4E, RP11-541M12.3, C16orf78, RP11-492O8.1, ARHGAP25, RPL7P31, AF213884.1, PPP2R2DP1, OR1L1, OVOL2, DEFB118, RP11-498E11.2, FAM47B, URAD, PKMP4, PA2G4P1, CTD-2522B17.8, RP13-147D17.1, FAM90A23,
EXOC5P1, KNOP1P3, ACSM5P1, QTRT1, RP11-527L4.9, RP11-321E2.5, TRAV3, AC000078.5, CTD-2616J11.15, AC004006.2, ABHD17AP6, RP11-552J9.1, NDUFB4P5, PIK3R6, H2AC11, MSRB1P1, RP11-28O3.1, RPS3AP3, ISLR2, RP11-471G13.2, UBE2NP1, TRIM80P, RP11-93M12.1, OR10G6, RP11-375N15.1,
WNT4, HPCA, RP11-46I8.4, KRT18P58, KCNN2, CBL, GRAMD4P4, VN1R5, MYBPC2, KRT18P54, NKAIN1P1, OR2T4, RP11-255A11.4, LAPTM4BP1, IGKV2D-38, HADHAP1, RP13-88F20.1, TRIM51BP, FAM166AP5, CT47A11, EEF1DP6, SLC25A38P1, ZWILCH, OR2T7, RP11-747H12.1,
ENPP7P12, CIR1P3, ALPI, RP11-344N17.15, GHC-602D8.2, HMGB1P18, C2orf69P1, KRTAP10-1, RP11-459O16.7, IGKV2-18, RP11-384B12.3, CNN2P7, RP11-552J9.9, IGHV3-33-2, RP11-154P18.2, IGHVIII-76-1, PRSS50, RP11-409C19.2, RAC1P5, MROH5, RP11-147I11.1, RP11-369K17.2, HMGN1P28, AKR1B10P2, RP11-404K5.3,
GCNT1P2, RP3-355L5.3, LINC00265-2P, OR7L1P, TAS2R8, IGHV3-79, PRDX4P1, RP11-6K23.1, SLC9B1P1, S100PBP, C11orf40, AQP7P5, AC007389.2, ASS1P10, RPL7L1P10, SRD5A1P1, PCOTH, SSU72L5, NMNAT1P4, RP13-347D8.7, RP11-571M6.15, RP11-504E21.1, SLC15A5, AADACL4, PRMT7,
RP11-125A15.3, RP11-445P17.5, USP9YP3, MRPS21P8, RP11-285M22.2, CTD-2571L23.9, RPL31P20, RP11-693I21.1, MTND5P35, RP11-126O22.2, RP1-223D17.1, LKAAEAR1, ELMO2P1, MTND4P33, KRT16P4, SPATA31B1P, RP11-206F17.2, RP11-159H20.3, TRPM6, RP11-126O22.11, DEFB121, AC003958.1, KRT41P, AC009474.1, NPIPB7,
RIT2, SAGE2P, AP000435.3, AC000095.12, DGKK, OPN1MW2, NDUFA12P1, BX004987.1, RP11-301M17.1, KCNC1, FEM1AP3, PRR25, TOP3BP1, RPS26P24, KRTAP11-1, HYDIN, KRTAP4-12, ARIH2P1, RPL23AP80, CCNJP1, CEP72, CRYGFP, LYARP1, L34079.2, PES1P2,
CRHR1, AC004062.2, RP11-294C11.3, ZNF75BP, NIPA2P1, RP13-77O11.8, SSX15P, RP11-87N24.1, AC007064.29, OR4A41P, SPAM1, RP11-440D17.2, SPACA7, LRRC53, SEC16B, BNIP3P20, FOXK2, RP11-115N12.1, AF254982.2, FAM47E, HSPA8P17, STARP1, AC092162.2, UBE2V1P6, CHMP4A
